# MP:0002557 abnormal social/conspecific interaction

Organism: Mus musculus
Source: Enrichr library MGI Mammalian Phenotype 2017
Set type: genes associated with a phenotype

Genes (28):
Rorb, Grin2b, Lgals3, L1cam, Ntan1, Nbea, Lsamp, En2, Oxt, Jakmip1, Grin1, Slc6a1, Dvl1, Brd7, Rtn4r, Ar, Edn3, Grin3b, Disc1, Tbx1, Cadps2, Ehmt1, Lgals1, Cnr1, Maoa,
Shank3, Gstm5, Septin5
